SLC26A10
Homo sapiens, miEAA, NPInter mature

microRNAs (4):
hsa-miR-149-3p, hsa-miR-3064-3p, hsa-miR-328-3p, hsa-miR-6504-3p
